Organism: Homo sapiens
Source: Harmonizome dataset CTD Gene-Disease Associations
Set type: disease
Association: gene-disease associations by manual literature curation
Measurement: association by literature curation

Genes (166):
IL10, SST, TNF, MMP9, ALOX5, LBP, BAX, BCL2, NR3C1, BCL2L1, CAT, CYCS, CDKN1A, NFKBIA, CXCL1, JUN, PARP1, IL6, GSTP1, CASP3, CYP3A4, FOS, FAS, RELA, ATXN1,
E2F1, ATF4, IL1B, CD44, HMOX1, GADD45A, AKT1, IER5, VCAM1, ABCB1, TRAF2, GCLC, HIF1A, DUSP1, EGR1, APAF1, APEX1, MPO, CFLAR, LPIN1, BAK1, FBL, MAPK14, MGMT, SOD2,
PRKCZ, ABCC1, DDIT4, ZNF200, NFKB1, TNFRSF10B, MAP7, CASP9, ATP1A1, ENC1, TNFRSF1A, CCL2, CXCL8, H2AX, STAT1, FGF2, CASP8, NQO1, XIAP, IL1A, MAPK3, CASP2, TUBA4A, MAPK1, ITGB1,
TP53, BID, PRKAA2, PTK2, MRM2, EGF, VEGFA, CCDC51, CCND1, MAP2K2, BCL2L11, TXNRD1, NOS2, TFPI2, BMAL1, SRXN1, ID4, TXN2, BDNF, PHLDA3, REL, TRIM38, F3, BTG2, CHEK1,
GSK3B, CTNNB1, PUS3, MYC, CYP1A2, SOD1, PAK6, MSH6, NEDD9, CASP7, AIFM1, ICAM1, PRKCD, FYN, SUV39H1, FAABTP, AHCYL1, TSPAN4, BIRC3, ABCC2, PLXNB2, ALB, LHX2, NGF, PCNA,
PELO, MATN2, CSF2RA, RTKN, TGFB1, GDF15, STAT3, LIMCH1, ABCC3, CREM, POLQ, FOXO1, XDH, CDC6, GALM, ZNF202, EDN1, UGT1A8, TIPIN, PFN1, THRA, FZD5, RHOB, ZNF544, DDIT3,
FGFR1, RRAS, BSCL2, CCNE2, HMG20B, AGT, ATF7, HSPA1A, DPYSL4, HPCAL1, EMP2, EGR2, DDR1, CLIC1, KLF6, EIF3A

Gene list: Multiple Organ Failure
Link: http://ctdbase.org/detail.go?type=disease&acc=MESH:D009102
